# PC(20:5(5Z,8Z,11Z,14Z,17Z)/18:1(11Z))

Organism: Homo sapiens
Source: Harmonizome dataset HMDB Metabolites of Enzymes
Set type: metabolite
Association: protein-metabolite associations by manual literature curation
Measurement: association by literature curation

Genes (77):
- ABCB4 (ATP binding cassette subfamily B member 4)
- APOA5 (apolipoprotein A5)
- ARFGAP1 (ARF GTPase activating protein 1)
- ATP10A (ATPase phospholipid transporting 10A (putative))
- ATP10B (ATPase phospholipid transporting 10B (putative))
- ATP10D (ATPase phospholipid transporting 10D (putative))
- ATP11A (ATPase phospholipid transporting 11A)
- ATP11B (ATPase phospholipid transporting 11B (putative))
- ATP11C (ATPase phospholipid transporting 11C (ATP11C blood group))
- ATP8A1 (ATPase phospholipid transporting 8A1)
- ATP8A2 (ATPase phospholipid transporting 8A2)
- ATP8B1 (ATPase phospholipid transporting 8B1)
- ATP8B2 (ATPase phospholipid transporting 8B2)
- ATP8B3 (ATPase phospholipid transporting 8B3)
- ATP8B4 (ATPase phospholipid transporting 8B4 (putative))
- ATP9A (ATPase phospholipid transporting 9A)
- BDH1 (3-hydroxybutyrate dehydrogenase 1)
- CEPT1 (choline/ethanolamine phosphotransferase 1)
- CHKA (choline kinase alpha)
- CHPT1 (choline phosphotransferase 1)
- CLC (Charcot-Leyden crystal galectin)
- LCAT (lecithin-cholesterol acyltransferase)
- LPCAT1 (lysophosphatidylcholine acyltransferase 1)
- LPCAT2 (lysophosphatidylcholine acyltransferase 2)
- LPCAT3 (lysophosphatidylcholine acyltransferase 3)
- LRAT (lecithin retinol acyltransferase)
- LYPLA1 (lysophospholipase 1)
- LYPLA2 (lysophospholipase 2)
- MOGAT2 (monoacylglycerol O-acyltransferase 2)
- PCTP (phosphatidylcholine transfer protein)
- PCYT1A (phosphate cytidylyltransferase 1A, choline)
- PCYT1B (phosphate cytidylyltransferase 1B, choline)
- PEBP1 (phosphatidylethanolamine binding protein 1)
- PEBP4 (phosphatidylethanolamine binding protein 4)
- PEMT (phosphatidylethanolamine N-methyltransferase)
- PITPNA (phosphatidylinositol transfer protein alpha)
- PITPNB (phosphatidylinositol transfer protein beta)
- PITPNM1 (phosphatidylinositol transfer protein membrane associated 1)
- PITPNM2 (phosphatidylinositol transfer protein membrane associated 2)
- PITPNM3 (PITPNM family member 3)
- PLA2G10 (phospholipase A2 group X)
- PLA2G12A (phospholipase A2 group XIIA)
- PLA2G12B (phospholipase A2 group XIIB)
- PLA2G15 (phospholipase A2 group XV)
- PLA2G1B (phospholipase A2 group IB)
- PLA2G2A (phospholipase A2 group IIA)
- PLA2G2C (phospholipase A2 group IIC)
- PLA2G2D (phospholipase A2 group IID)
- PLA2G2E (phospholipase A2 group IIE)
- PLA2G2F (phospholipase A2 group IIF)
- PLA2G3 (phospholipase A2 group III)
- PLA2G4A (phospholipase A2 group IVA)
- PLA2G4B (phospholipase A2 group IVB)
- PLA2G4C (phospholipase A2 group IVC)
- PLA2G4D (phospholipase A2 group IVD)
- PLA2G4E (phospholipase A2 group IVE)
- PLA2G4F (phospholipase A2 group IVF)
- PLA2G5 (phospholipase A2 group V)
- PLA2G6 (phospholipase A2 group VI)
- PLB1 (phospholipase B1)
- PLCD3 (phospholipase C delta 3)
- PLD1 (phospholipase D1)
- PLD2 (phospholipase D2)
- PLD3 (phospholipase D family member 3)
- PLD4 (phospholipase D family member 4)
- PLD6 (phospholipase D family member 6)
- PLSCR1 (phospholipid scramblase 1)
- PLSCR2 (phospholipid scramblase 2)
- PLSCR3 (phospholipid scramblase 3)
- PLSCR4 (phospholipid scramblase 4)
- PLSCR5 (phospholipid scramblase family member 5)
- PLTP (phospholipid transfer protein)
- PNPLA6 (patatin like domain 6, lysophospholipase)
- PTDSS1 (phosphatidylserine synthase 1)
- SCGB1A1 (secretoglobin family 1A member 1)
- SGMS1 (sphingomyelin synthase 1)
- SGMS2 (sphingomyelin synthase 2)

Link: http://www.hmdb.ca/metabolites/HMDB08498
